Organism: Saccharomyces cerevisiae
Source: YeastCyc, ConsensusPathDB

Genes (2):
ABZ1, ABZ2

Pathway: 4-aminobenzoate biosynthesis
